peroxisomal membrane
Aspergillus nidulans FGSC A4, Gene Ontology annotations

The lipid bilayer surrounding a peroxisome.

Identifier: GO:0005778
Synonyms: peroxisome membrane
Parent terms: is a microbody membrane; part of peroxisome
Child terms with annotated genes: extrinsic component of intraperoxisomal membrane (1)
Aspect: cellular component
Evidence codes: IBA biological aspect of ancestor; IEA electronic annotation; ISO sequence orthology; ISS sequence or structural similarity

Genes annotated directly (6):
- ANIA_01921 (protein pexK): is active in, IBA | located in, IEA; ISO PMID:16978390
- pex12 (ubiquitin-protein ligase peroxin 12): is active in, IBA | located in, IEA; ISO PMID:16978390; ISS
- pex13 (peroxin PEX13): is active in, IBA | located in, IEA; ISO PMID:16978390
- pex14 (putative peroxisomal membrane anchor protein (Pex14)): is active in, IBA | located in, IEA; ISO PMID:16978390
- pex19 (putative peroxisomal membrane protein receptor Pex19): is active in, IBA | located in, ISO PMID:16978390
- pxa1 (putative peroxisomal ABC transporter (PXA1)): is active in, IBA; IEA

Genes annotated directly: is active in, IBA (14):
ANIA_07677, ANIA_09290, hmg1, fis1, ANIA_10215, ANIA_05692, ANIA_06432, ANIA_01483, pex1, pex20, ANIA_01593, ANIA_05348, ANIA_07258, ANIA_06626

Genes annotated directly: located in, IEA (8):
- ANIA_06649 (long-chain fatty acid transporter fatC)
- ANIA_07047 (protein-degrading AAA family ATPase MSP1)
- ANIA_07256 (uncharacterized protein)
- ANIA_04579 (uncharacterized protein)
- ANIA_05192 (long-chain fatty acid transporter fatA)
- ANIA_00257 (protein antA)
- pex7 (protein pexG)
- ANIA_04056 (protein pexB)

Genes annotated directly: is active in, IBA | located in, IEA (8):
ANIA_02281 ANIA_05428 pex10 ANIA_06258 ANIA_05113 ANIA_01014 pmp47 pex6
